regulation of skeletal muscle contraction via regulation of action potential (GO:0014861)
Mus musculus, miEAA, GO Annotations indirect mature

microRNAs (11):
mmu-miR-1954, mmu-miR-669b-5p, mmu-miR-741-3p, mmu-miR-24-3p, mmu-miR-323-3p, mmu-miR-340-5p, mmu-miR-15a-5p, mmu-miR-33-5p, mmu-miR-488-3p, mmu-miR-669g, mmu-miR-26a-5p
